PMC9842679-41421 2022 490 MOESM6 ESM.xlsx-MAC Down-Gene
Homo sapiens, Enrichr library Rummagene signatures

Study: PMC9842679
Set type: gene sets mined from supplementary tables of open-access papers
Resource: https://rummagene.com/

Labelled down (285):
ABLIM1, ACAP3, ACOT6, ADAM23, ADAM33, ADAMTS10, ADAMTS2, ADAMTS5, ADCY5, ADH1A, ADH1B, ADH1C, ADPRHL1, ADRA1A, AHDC1, ALOX15B, ALPK2, ANKRD2, ANPEP, APOC1, ASAP3, ASXL3, ATOH8, ATP1A3, B4GALNT3,
BCAR1, BCAT2, CACNA1C, CACNB2, CAMKK1, CAP2, CASTOR1, CCDC169-SOHLH2, CCDC40, CCND3, CD163, CDCA2, CDH2, CHRM2, CHST15, CLEC4E, COL23A1, COL4A1, COL5A3, COL6A3, COL7A1, CORIN, CORO6, CPEB1, CSDC2,
CTNND2, DAAM2, DAB2IP, DCXR, DDIT4, DHRS13, DLG3, DOC2A, DPY19L2, DPY19L2P1, DPY19L2P2, DYNC1I1, EBF1, EBF2, ECHDC3, EFNA5, EGFR, ENTREP1, EPB41L4B, ERBB4, ESRRB, ESRRG, EVA1C, FAH, FBLN5,
FBXL7, FBXO40, FGF12, FGF17, FGF7, FGR, FHL2, FHOD3, FIGN, FKBP5, FMN1, FPGT-TNNI3K, FSD2, FSTL1, FYB2, GABRB1, GALNT17, GATA6, GFOD1, GFRA1, GLDN, GPSM1, GPT, GRB10, GRB14,
GRXCR2, HAGHL, HEPH, HHATL, HIF3A, HS3ST2, HS6ST2, HS6ST3, HSD17B14, HTRA4, IGSF9B, IL1RAPL1, IL27RA, INSR, IRS1, ITPKC, JPH2, KANK1, KCND3, KCNE1, KCNN2, KIAA1217, KIFC2, KLF15, KLHL31,
KY, LCN10, LDB3, LGI4, LIMS2, LIN7A, LMCD1, LMO3, LPIN3, LRRC2, MAOB, MAP3K6, MEFV, MEIS1, MEIS2, MGAT4C, MGST1, MLIP, MLPH, MPP3, MRM1, MROH6, MRPL28, MTUS2, MYBPC3,
MYH14, MYH6, MYH7B, MYL4, MYLK3, MYO18B, MYOM1, MYOM2, MYOM3, MYOZ2, NAA10, NALCN, NAPRT, NCAM1, NEBL, NEURL2, NFATC4, NHSL1, NNMT, NOS1AP, NPAS2, NTMT2, NUDT16, OBSCN, OPLAH,
PACRG, PARD3, PCDH7, PCYT2, PDE1C, PDGFD, PDZD2, PDZRN3, PER1, PERM1, PES1, PHLDB1, PKNOX2, PKP2, PLA2G5, PLCXD3, PLEKHA6, PLEKHA7, PLIN2, PLXNA1, PLXNB1, PPARGC1A, PPP1R13B, PPP1R3A, PRKG1,
PRR16, PTH1R, PTP4A3, PTPN3, PTPRG, PTPRK, PWWP3B, RAI2, RALYL, RAMP1, RBFOX1, RBM20, RBM24, RBMS3, RBPMS, RCAN1, RCAN2, REEP1, RNF157, RNF207, RNF208, RPL3L, RUNX1T1, RYR2, SACK1B,
SCN5A, SCN7A, SERPINE1, SERPINF2, SGCD, SH2D4A, SH3PXD2B, SHC2, SLC11A1, SLC31A2, SLC44A2, SLC4A3, SLC5A1, SLC6A8, SLC7A2, SLCO4A1, SMTN, SNRPN, SNURF, SOHLH2, SORBS1, SPEG, SPHKAP, SPOCK1, SRL,
SRPX, SYNPO2, SYTL4, TACC2, TBC1D16, TBC1D2, TBX20, TBX5, TCF7L1, TCN2, TENM2, TFCP2L1, TMEM132C, TMEM178B, TMEM38A, TMIGD3, TMTC1, TNFRSF19, TNNI3K, TNNT1, TNNT2, TPO, TRIM54, TRIM55, TRIM63,
TRIM7, TSC22D3, VARS2, VGLL3, VIPR2, VIT, WNT9A, YAP1, ZBTB16, ZC3H12D
